Set: PAX5 (part 3 of 4)
Species: Homo sapiens
Database: Harmonizome dataset ENCODE Transcription Factor Targets
Description: paired box 5. This gene encodes a member of the paired box (PAX) family of transcription factors. The central feature of this gene family is a novel, highly conserved DNA-binding motif, known as the paired box. Paired box transcription factors are important regulators in early development, and alterations in the expression of their genes are thought to contribute to neoplastic transformation. This gene encodes the B-cell lineage specific activator protein that is expressed at early, but not late stages of B-cell differentiation. Its expression has also been detected in developing CNS and testis and so the encoded protein may also play a role in neural development and spermatogenesis. This gene is located at 9p13, which is involved in t(9;14)(p13;q32) translocations recurring in small lymphocytic lymphomas of the plasmacytoid subtype, and in derived large-cell lymphomas. This translocation brings the potent E-mu enhancer of the IgH gene into close proximity of the PAX5 promoter, suggesting that the deregulation of transcription of this gene contributes to the pathogenesis of these lymphomas. Alternative splicing results in multiple transcript variants encoding different isoforms. [provided by RefSeq, Jul 2013] (NCBI Entrez Gene Database, 5079)
Link: http://www.ncbi.nlm.nih.gov/gene/5079
Set type: transcription factor
Association: target gene-transcription factor associations by binding of transcription factor near transcription start site of gene
Measurement: transcription factor DNA-binding by ChIP-seq

Genes, continued:
TLR1, LOC646938, CDCA3, FAM227B, COQ10A, MIR3913-2, APOLD1, SLC35A4, CHMP4A, ERH, MRPS6, GDPD1, RSPO2, NEIL3, DNAJB1, MAPK9, SDHAF4, EFCAB14, GALNT4, SUMO1, RILPL1, LOC100506023, PLCB3, TBL1X, EXOSC6,
ERGIC2, RAMAC, IMPDH1, SCAF8, APOC4, TEKT1, ORC1, GSTO1, LARP7, KLF15, MLF2, F8A3, KCTD18, PACRG, RGS6, TMEM127, CD248, GATA3, TENT5C, ACTL6B, ACOT7, SETD1A, MXD3, ANKAR, NIP7,
PTMA, H6PD, TAF15, SUPT6H, MRPL46, RANBP9, MIR4710, RBM7, PHACTR4, ATXN3, LOC100133315, EOLA1, PCYT1A, SPOCK1, DIS3L, IPO9, LOC440434, COL20A1, ORAI3, RPL32P3, GLT1D1, SESTD1, MAP3K4, MIR3913-1, ANKRD36B,
DHRS7, NUP88, PDCD1LG2, EXO1, EGR1, ARMC6, SETD5, ALG14, EIF1B, SPOCK3, SOST, SRC, CDK17, AGTRAP, MIR3652, PPID, PRKRIP1, ELOB, BBX, HSPB6, SMAP1, PROCA1, PTPMT1, DYNLT1, MRPS22,
ACOT9, EPB41L4A, LRIF1, ARL16, CCL4L2, CEBPG, GOLGA8F, SORBS1, SRP68, BOP1, ADGRA3, RIOK1, NUDT18, DCTN4, MC1R, B4GALT1, PARG, JPT1, MASTL, MPLKIP, LOC100505666, FSD1L, SFTPB, LOC339807, TBL3,
PTPN22, CEP95, CC2D2B, GPAT4, L3MBTL2, CLOCK, SURF4, FH, EXOG, FOS, PAIP1, MAPK1IP1L, RPA1, DFFB, LACTB2, PLEKHF2, NEDD8-MDP1, COPB1, S1PR4, FAM162A, ACIN1, MIR1184-2, NPM1, CASP9, FGD2,
SCFD1, PPP1R8, MIR769, MTFR1L, PPM1M, RRAS, OAZ2, KIR2DL3, AP1B1, ACADM, PLA2G10, RAB15, C9orf43, MIR3936HG, NOL12, PUDP, TFE3, DPAGT1, PI4KB, CORO6, PRR29, FZD5, ARVCF, JMJD1C, SH2D5,
ALDH3A2, ST7L, CYB5R4, ADPRM, FSTL3, SPC25, RIPK2, BLOC1S1, SLC37A3, PPTC7, TM2D2, CDK3, GTF2E1, FZD9, ACP6, DOCK4, ANKRD30BL, STX2, NOA1, CHD4, POM121, NSUN5P2, BRI3BP, KIF9, PKNOX1,
CTSC, FAH, CCL4, CEP104, CT45A6, NRG2, KCNC4, PLD6, FBXO34, TASL, CENPE, TBPL2, CEP55, LOC100506713, HDGF, ARRB2, MCM4, TMEM82, MORN5, SDK1, PRRC2C, CALCOCO1, EME2, KDM3B, IRGM,
CCNI2, KDM5B, DDX6, SLC36A1, LNP1, SMG5, CIMIP6, RRM2, NUBP2, MIR4513, ZNG1B, NUP188, LOC100630918, MIR3662, CHAC1, SLC25A28, MYCBP2, CATSPERZ, C2CD2L, SPECC1, MOSPD3, CHRNA1, IGF2BP3, CDC20, MCRS1,
PSMG3, LINC02897, MIR23AHG, CKAP2L, SLC9A3, FXYD3, LRRC57, ADAM15, LOC100379224, IFITM2, NMD3, SNORD38A, MC5R, NT5C, C18ORF21, SOCS4, CNNM4, TAOK1, ATPAF2, CARS2, DGKE, SLX4, DEMA1, FOSL1, GLT8D1,
MIR1538, ADM5, PRPSAP1, SPATA4, GPAA1, NFRKB, DPH6, STIM1, LINC02870, CITED4, FABP5, ADO, PRDM10, EVI5L, IDH2, FLYWCH1, EPCIP-AS1, IFT88, NCAPG, NAA60, BBS5, OR2AK2, IWS1, KLHL7, EP400P1,
H4C12, MOB1B, MAT2A, BBLN, TBR1, EXOSC8, PITX1, BBS4, PPP1CC, ABLIM3, GPR63, PCDHGA3, ERLIN2, MTX1, POLR2M, DNAJC25-GNG10, APOM, LGALS3, IFT140, HELZ, RASA4, GNG7, ANGPTL6, FBXO21, AKT1S1,
KREMEN1, PFN2, TIMM9, PCED1A, ANKRD18DP, CEP44, NFYB, SNORD93, IRF3, GSS, MIR3202-2, CSDE1, PRPF18, CPT2, STPG1, GSAP, PSMG2, PREX1, LINC01465, GIPR, COX6B1, FAM24B-CUZD1, IRGQ, SDHAF3, TERC,
NDUFB5, ATG5, ELOC, CELF6, ESRRA, TMEM80, CENPS, MINDY3, COX4I1, CERS2, COQ2, ERICH1, HSD52, TRIR, SHE, TAGLN2, POM121L4P, HTT-AS, CCDC25, PAM16, MIDN, KLHL14, KCTD9, POLQ, CRTAP,
MTNAP1, EFL1, MIR3917, GCSH, HSDL2, GPX7, HEXIM1, POLR1B, PANK1, DNAAF4-CCPG1, NCAPH2, SIGLEC6, EIF4A2, CENPM, FAAP24, CFAP92, RPUSD4, LEPR, MIR762, NEURL3, MIER3, ABRAXAS2, STX1A, LSM1, NOL4L,
TMSB4X, SPHK2, MIR23B, ANKRD33B, LIN54, GLUD2, TM9SF4, LIN52, SLTM, RNF114, LGALS1, FRY, RAB3D, INTS10, LCA5L, IFT172, PINK1, SMARCE1, NDUFAF5, SPDYE6, REC8, BPGM, MED16, MDP1, CRYM,
LINC00652, TACR1, ETHE1, SIMC1, GMIP, SACM1L, B3GNT2, SARS2, C16orf86, TINF2, TIMM44, MIER1, RRP15, LY6E, LOC100294362, TMEM121B, CLEC2D, LY75, KIAA1549, PKN3, FXYD5, MGMT, MRPS35, MCUB, E2F3,
FA2H, NBEA, GATD1, SLC25A36, PRXL2B, PTDSS2, STK33, PRRG2, MIR4734, LCLAT1, AKAP1, DNAJB4, MAP2K2, SKIDA1, TARDBP, DEF8, MIR639, RAD23B, ATL2, HELB, PKN2, SKP1, FABP6, FCHO1, ASXL2,
LY6K, NPPC, KMT2C, C11orf71, GPR176, CAPN14, CDHR1, NDFIP2, COL1A1, C22orf39, EEF1AKMT2, CETN2, PI4KA, RIN3, CHCHD3, TMOD3, FZD8, AP5Z1, SEC24A, PCM1, TACO1, FLVCR1, MAFG-AS1, SP3, HIGD2B,
TCTN2, LINC00029, PSMB4, TMEM109, HNF1B, DSCC1, HNRNPR, GATM, H2AB3, CYSTM1, MACIR, HMGA1, FBXL14, JADE1, MIR3177, TMEM277P, ROM1, KCMF1, SNRPA1, KDM5A, CARS1, RNF213, LYRM9, FYN, SNAP29,
MED4, GLB1L3, TAF5L, LCN8, SLC16A13, DHRS4L2, NAGS, ELF1, GOT1, CFAP97D1, MYBL1, SLC35G5, SLC39A3, STRBP, NECAP1, DNAJB5, SAMD12-AS1, TMEM117, ACTN4, ARPC4-TTLL3, CHD6, TBPL1, GTF3C4, CCDC66, AVL9,
SPDYE3, DCAF8, SYPL1, CBR3, PLCL2, ALDH6A1, PASK, SIN3A, LOC642929, ARFGAP1, STING1, APOA1, LHX6, PRR20A, MAZ, RND3, EGLN2, PSMG1, MFN1, ECHDC2, CARMIL1, PARP4, LPCAT4, NDE1, DAGLB,
INCA1, LHFPL2, PDPR, KIF21A, NPAT, RIPK4, LURAP1L, METTL15, LOC100129931, ARHGAP11B, ARL4D, NSUN3, IGFBP4, DERL1, RGCC, LOC145783, NCKAP5L, CATSPER2P1, MYOZ3, RNF43, MIR3656, FEM1A, LTC4S, HERC2P9, RAB35,
EP400, TDRD10, DHRS12, ADA, LIAS, SMIM14, RALB, MAP2K7, BOLA2, COLGALT1, ARL8B, LLGL1, TEX30, DPP3, PRDM15, HIKESHI, SIRT1, AKAP8, GNPAT, SNAR-A3, GADD45B, FAABTP, IZUMO4, COPS9, DUSP28,
RCBTB2, BLVRB, THUMPD1, RPIA, FSAF1, R3HCC1L, SLC35B2, ADCY1, TFDP2, NDC80, ABCF2, MIR1238, PTGES3, RILPL2, TIGD4, GLIPR2, KHDC4, CABIN1, LINC00304, MIR4521, SIX1, RUNDC3B, SMAD4, PON2, PDCD2,
GFM1, ACACA, OSCAR, LMO4, EXD1, PVRIG, OAS3, MYO5B, ELOA, SLC27A5, COMTD1, LOC100630923, SLCO4C1, TBC1D15, REV3L, THRAP3, DENND5B, CNPY4, NKAPP1, MT1B, LTA4H, TMEM44, PTEN, POLB, SCAF4,
IL17REL, FANCA, OGG1, DBX1, FAT2, TEX261, MCMBP, RPS15A, GAMT, NTNG1, NARS1, KLF7, PIGV, TGIF2, SPDYE2B, MYLK-AS1, SNORD24, ST6GALNAC3, NUMB, PALS1, H2AB2, SELENOM, ARHGEF5, VSIR, LILRA2,
MLLT11, LIMS4, H3-3B, RBBP7, ATG10, PPP1R12C, SPRY2, CCT5, CKS2, FITM2, MYO1G, SEC11A, MELTF-AS1, ITGB3BP, POLR1D, LOC646999, TMEM68, FZD7, CBX3P2, MRPL40, MON2, BEND3, LPGAT1, BRD9, SMC1A,
ABHD14B, RHOH, HECA, SSRP1, CNIH4, MAF1, HNRNPM, STK26, DELE1, HPS1, FUCA2, ACAP2, SFT2D2, H4C1, DDX18, NDRG3, FLJ42351, MEF2B, BBS2, KLF12, CLNS1A, LIN37, PSMD8, HSF2BP, IL22RA2,
BRWD1, ATPSCKMT, ERCC3, GALE, AMIGO3, GET3, OAS2, SAA2, MIR328, SNX14, PPM1K, BTN3A1, MINDY1, NRON, SLITRK1, FAM225B, SUPT20H, LOC442497, POLR2L, NSUN2, FRAT1, REX1BD, CASD1, SRSF2, PELI1,
SWT1, NEK11, CRLF2, LOC729506, MED9, NTMT1, SLC17A5, CFAP184, ABCC4, LEF1, ARHGAP45, CHD9, SERTAD3, PARP3, PCK2, ESPN, IDH3G, DR1, ARHGAP20, ERI3, PMM2, SPATA31A1, HEXA, CAMK2D, CD160,
NIT1, LOC100190986, KYAT1, SERHL2, CCDC146, RPAP2, TMEM200C, RSPH10B, SETX, NUDT2, MOB3C, FLJ43681, MRTO4, DYNC1I2, MRPL30, SNHG29, HTR7P1, DPYD, ERG28, MIR3190, MIR4659A, CCDC117, RRP36, EBAG9, RMND1,
MUM1, C8orf82, MAPK12, BATF3, HSD17B4, GALNT18, DOLPP1, SNRPC, CYCS, SLC35D1, H2AC6, MIR3158-2, FYRD1, HNRNPU, RP9P, MIR3675, MIR941-2, RPPH1, GPATCH11, HMGB1, PAFAH1B1, SENP7, H4C8, FNTB, BRD3OS,
PSMB7, CTSO, ACAD10, EXOC2, SLC25A30, BICD1, SPRED2, DCBLD2, EIF2B4, HYAL2, CTNNB1, DEPDC1, DUSP4, RAET1K, KLF4, RNF103, GON4L, HBS1L, C14orf119, MED6, KIF11, CCNQ, GHDC, MRPL12, GPR25,
INO80, TIFA, LOC153684, NIPA2, IPMK, RPS2, FRK, NCAPH, SLC24A3, LRFN3, MIR939, RSPH3, SLC67A1-AS, LIG3, ATAD2B, PRPS1, MIR3678, ANKRD36BP2, RAB3IP, ICOSLG, H2BC18, PLCL1, PKD2, DDX12P, AMPD2,
ARHGAP42, POLA2, MBTD1, TMEM138, DONSON, SERINC3, MPG, FLJ30679, ASF1A, MB21D2, LOC643770, RNF115, ABHD18, TMEM216, GTF2A1, RUFY4, LAP3, SLC6A4, POLR3C, KIF13B, SHQ1, POLR3G, CCPG1, ICE2, NBPF10,
PRDX3, ATXN2, FAM185A, LOC283710, ORC3, ACTR3C, PGS1, PET100, PRPF40B, DCTPP1, SNORD45C, MED11, H2AC7, HNRNPD, BPNT2, SH3BP1, LAMTOR5, MKNK2, BHLHE40, CEP20, SRP54, ARMC7, ALG2, LEPROTL1, TLCD3A,
TFF1, TBL2, H1-5, PPIF, PI4K2B, CKMT1B, PIDD1, DNAI7, RIMBP3C, NHLRC1, SPATA17, FSTL5, ARID3B, TCP11, PEA15, VMA12, H2BC13, AK3, RRN3P2, NMNAT1, DNAJC2, AHCY, FRMD5, FRG1, HNRNPUL2-BSCL2,
H2BC21, LGALS2, COQ6, MCU, ALG10B, SPIRE1, CHRAC1, BICD2, LHFPL1, SNORA48, ECD, CENPA, H2AC17, MIB2, REPS1, REEP5, MNS1, MAGIX, LTO1, MAMLD1, FZD2, CYTH1, MIR1469, FIG4, TDP2,
CENPBD1P, GABPB1, SNORD45A, LPXN, ARPC5, PRPF6, LOC90784, OR4F3, SF3A1, SNHG20, AIPL1, AIP, SNORA41, SFMBT1, EEF1AKMT1, DHX58, QSOX2, POFUT1, POMZP3, PRDM1, LUC7L2, TBXAS1, AMZ2, GMPR, GGT7,
RRP7A, RPL28, ACADS, HOXB8, KRT10-AS1, TEPSIN, MIR3179-1, GABARAPL2, HSP90B1, GSR, PAPOLA, MORN1, LRRK1, DHRS11, RIMBP3B, SPECC1L, LOC391322, DOCK7, FNIP2, CENPN, ANLN, RNU12, HSCB, DLEU1, RLIG1,
TFCP2L1, COL6A4P1, ASPH, LTBP1, INTS11, PDE7A, TMEM14A, CHKA, DDX17, NT5C3A, NIPSNAP1, REEP4, NUDT11, PPIP5K1, ANKS6, LMO1, RAD1, DPH5, CSRNP1, EZR, PDLIM1, CCDC62, TEFM, GTF2H2C_2, MCM6,
KDM1B, GNAT1, MAN1A1, COTL1, DHRS13, MCM3, LANCL2, ATP10D, SLC25A10, NAT10, BIK, CLPB, SRSF9, RNF19B, SNORD31, CASTOR1, DENND10P1, RPS6KB2, LINC00309, MVK, HEXB, H3C15, APOO, ARID5A, MIR4727,
PTGES2, NKG7, PSMB8, CCR10, KCNN2, LOC100505912, ATP6V0C, NCOA5, SCFD2, TBC1D3P1-DHX40P1, NMI, CA11, AMFR, SAE1, SCN3B, SNORD96A, RPL22L1, MIF4GD, ABT1, GLI4, SLC7A5P1, HS3ST3B1, IP6K1, BRAT1, RPAP3,
HDAC6, MRPS34, PDIA4, ERBIN, ARL2, CMAHP, SRSF12, TAS1R3, EPN1, MEX3B, UQCC5, RESF1, NFATC4, H2BC7, TMEM229B, JAK3, PTPRS, BMP2K, MIR3621, ASCC2, BID, AMN1, LNPK, RRP1B, SPCS1,
METTL17, LOC388242, MIR345, PNKD, SGSM2, NDUFAF3, HM13, GIMAP8, C7orf57, ATP11A, GFAP, RAB40C, IGSF9B, EMD, ABL1, TSLIG3C, TMA7, CYB5A, SLC38A9, MIR3649, TMEM156, RBM18, HEY2, GPR18, TFCP2,
TMEM250, TMEM217, GEMIN8, MAN2C1, AIFM2, FOXK1, TMEM11, MRPL34, CAVIN1, OLFML2A, PCOTH, PLOD3, TMEM130, SPTB, MIR19B1, POTEH, MAP1LC3B2, NTN3, GLA, SHOC2, DRC3, QPCTL, ITPR2, AFF4, ARHGAP12,
SRSF6, TEX9, PKD1, KCNK4, CNIH1, RASA2, EPB41, CCDC138, FIMP1, CRTC3, TMEM214, BKGD, NDUFAF2, GXYLT1, HSPA7, SUPT4H1, SCAMP4, SNAR-A5, FDXACB1, GREB1L, ENTPD7, ABCE1, RASAL1, NT5C3B, MAP3K11,
CCDC50, PDCD7, EGFEM1P, NSMCE1, CIDECP1, ALAD, F13A1, EIF3K, SMARCAD1, MAP2K5, NUDT9, CSH2, EMID1, ATIC, CPO, NAXD, SEPTIN6, NSG2, FERMT2, MROH8, CCDC28B, CAPZA1, RNLS, MIR296, TLCD2,
ACAT1, SLMO2-ATP5E, MIA2, NUP85, FTL, RPS7, SFN, PCGF3, CD33, NEK6, BTD, SUSD1, MYOCD, KHNYN, ABRACL, SASS6, LRRC58, HIGD2A, PCTP, AGPAT2, MTOR, MIR4756, MRC2, GOLGA6B, PPP1R17,
RNPEP, ADRA2A, ELOVL6, POLR2E, CLTB, TMEM107, NRIP3, ELMOD2, PCNX3, SNORD83B, DCLRE1A, GCNT1, B3GALNT2, SLEAR, SETD2, NCALD, GATB, HAAO, AHNAK2, NOMO3, AGRN, KIF5C, PNMA1, SCN8A, CDADC1,
QTRT1, EOGT, KDM2B, KIAA0040, NDOR1, SLC50A1, KLF6, MIR195, TARBP1, MANEA, LOC644961, PIK3CD-AS1, HYCC1, ATF6B, DPP7, DNMBP, CCNF, CLIC4, SPX, CTAGE4, FAM218A, MRPS14, MFAP3L, RABL6, DNAJC7,
SYCE2, LOC100270804, CCDC34, MIR759, AKAP9, IRS1, H2BC26, ORC4, MIR4738, SLC2A8, GRK4, SNORA71E, RNF145, NCR1, NRXN3, NOCT, DENND1B, TM9SF1, RENBP, STAG3L4, HES1, AATF, IRAK1BP1, SNORA80B, ALG8,
AHR, SFR1, PPM1H, SLC2A4, MPHOSPH8, OTUD7B, MGAT5B, SEMA4C, RTF2, CLYBL, CLEC11A, CCDC121, EHD4, GNAI2, KCTD6, SEPHS2, SHPRH, SEC62, KNTC1, JAM2, EFNA5, AIMP1, ORAI2, KHK, ROCK2,
PMF1-BGLAP, METAP2, GET4, S1PR2, PIEZO2, CUTA, SLC25A15, KBTBD8, PLAA, DAO, SMPD2, KCNJ11, MIR3131, RGPD6, STRAP, ATRAID, PMPCA, OGFOD1, CST8, PDE3B, FPGS, NVL, STAG3L3, TMCC2, SNORD60,
LIMA1, FKRP, CBS, PLXNB2, HHIP, MAGI1, RASSF5, MOV10, CCNJ, PDLIM5, ANKRD20A5P, NUP42, GDF7, AURKAIP1, LOC100507373, RIOX2, MYH7B, PAXBP1, DHRS4L1, THBS3, SSH3, PEX11A, PNN, BCL2L2, ANGPTL4,
MYADM, OR2T2, MPZL3, TCAF2, RAP1A, BET1L, ELAVL2, ANO6, RTF1, DCAF15, L3MBTL4, PSPH, METRN, DNAL1, DNM1P46, ABHD13, RFC3, HLA-DRB5, RAD51AP2, FZD6, C12orf42, AKR1C3, NCS1, PPP2R3A, FLVCR1-DT,
HSPA4, PIBF1, HLCS, MEX3C, NDUFB9, KSR1, PLEKHM2, ARHGEF12, PIGY, NAA25, APOL2, HMGCS1, EDEM1, AKR1B1, DACT3, BAG5, PHOSPHO2-KLHL23, NANP, MDH1B, NF2, ANXA5, SMIM12, DDX11, DBP, PRKAR1B,
CDT1, GEN1, RIBC1, RAC2, SNRNP40, PGPEP1, RSBN1L, DBIL5P, CDHR2, DDX21, RPL31, CTPS1, PPIE, ILKAP, ADAM23, SULT1B1, PEX5L, IAH1, PCSK1, H2AZ1, MBTPS1, LOC646862, KCNN3, JMY, SLC17A9,
KLHL11, SAPCD2, PSMD6, MIR3663, LRRC4, FAM174A, ACTG1, RPL12, MED8, MAPK6, LECT2, C1QL1, TMEM86A, CD28, HSD17B7P2, RPL35A, NDUFS5, TBC1D2, NDST2, TIGD7, SNAP23, TMEM106C, SLC38A7, IMPA1, IFT81,
SLC25A35, FSD2, RUFY1, APOC4-APOC2, AZIN2, CCNL1, TFG, CISD1, RRN3P1, RPS6KC1, LIMS3-LOC440895, TCL1A, NUDT8, KLHL28, LOC728175, FIZ1, GBA1, RPS21, DDAH2, GAS5, UQCC4, CGB2, CCDC12, ACTR2, IKBKB,
RAB11A, NT5DC2, SIK2, FBXL3, LSG1, EVC, KCNG3, BHLHE22, SPSB1, ORMDL2, FBXO48, TBC1D9, NAB2, CAMK4, MLF1, DYNLT4, SMARCA2, GGH, DTNBP1, AADAT, CFAP57, NFKB1, BORCS7, KPNA1, FAM133B,
CCDC171, MAP3K13, ADPRS, NBPF6, DOCK10, STARD3NL, PKMYT1, ABHD3, ACTR1B, PRRT2, NUP210, PLEKHH3, NCF1C, HNRNPK, CDC42EP3, FAM50B, LOC91450, COMMD2, CLUHP3, CDC42, FDPS, GALNT10, ERCC6L2, STC2, SMIM10L2A,
ACO1, SIDT2, RBSN, HIPK3, PEAK3, PPP3CA, SETD3, DDX3Y, C5orf15, RNF214, SLC71A2, CD22, RALA, PATJ, PDCL3, PTPRG, BAG3, PARVG, RAB1B, KLKP1, FTSJ1, HPD, MPV17, EPB41L2, SERF1A,
PTPRF, CD58, HERC2, LOC653653, PLEKHG2, CHPF2, DUSP14, ATP6V1A, BCRP2, N4BP2L1, E2F2, ARL6IP6, CENPK, MCM5, SP100, NPHP3, NUP43, GPRIN1, CRIM1, GOSR1, CDKN2A-AS1, CST9, MRPL50, BRD3, PTRH1,
PITRM1, KATNIP, PNISR, ERCC4, ABCB8, FRS2, MZB1, TIMM22, NDC1, SLC33A1, NEXMIF, ABCA17P, FAM131A, HACD2, PNP, SLMAP, GAK, ATP6V0B, IQSEC3, RFFL, AVEN, FHIP2A, SNORD34, RER1, NEK9,
SHISA3, MIR199B, GHRL, MSH2, FASTKD3, SNORD35A, SMN1, C1RL-AS1, PRKAR1A, RFX1, AREG, THAP9, SF3B2, NAA20, DENND1A, HCG18, H3C14, KIAA0586, FCGRT, CWF19L1, COMMD8, ROMO1, GJA3, FGF13, ATP5F1E,
RHBDD3, RAP1GDS1, CEP63, INTS5, RBM43, AVPI1, GTF2IRD2B, HDLBP, TIGAR, CMC4, RMDN1, SPG11, AUH, ST20, SLC7A6, GNA12, AP2A1, KDM4D, SLC14A2, GALNT3, RYBP, FTH1, ENOX1, PHTF2, RANBP2,
MIR3648-1, CMC1, APH1A, MEAK7, FCER2, CLEC17A, PRAMEF9, SSH2, ANKIB1, EYA3, EPB41L4A-AS1, LGALS9, BAD, AIG1, SERINC5, EEA1, GLRX3, CCDC144BP, ENTR1, CEP250, NIBAN3, BBOF1, HIPK1, STIM2, CXXC4,
MTRNR2L4, PSME3, MCM8, CHMP4B, EIF6, MSC, HDGFL2, MIR4323, SLC35F2, SLC35B1, KDM5C, MIR2277, IRF8, SLC16A14, NIPA1, PRSS42P, GUSBP9, PHYHIPL, IRF9, RNASE6, ESAM, PPP1R2, TMEM208, EVL, TMEM45A,
ALOX15P1, TESK2, FGF7P6, MPZL1, MIR4736, FEM1C, RPS19, C6orf52, KCNMA1, COL9A1, ELL2, IL17C, ADGRB3, ESF1, SUFU, SOX18, SNRK, GNG5, SEPTIN9, CCDC110, CA13, SLC6A6, TDRD7, MRGPRX3, PLK2,
C8orf76, CYB561D2, INTS2, RPS29, TMEM168, METTL22, CDR2, CLDN20, LRRCC1, LOC440600, SLC31A2, GTF3C2, HOXA7, ANXA11, GSTK1, MSH6, PLXDC2, HYCC2, MST1R, GRK3, DOT1L, LOC439994, IDH3B, LOC728084, HS6ST1,
NEK5, IDH1, PINX1, MSI2, DPY30, SNORD48, PDP1, PACRGL, ABRAXAS1, MANBA, TAF9B, SLC25A5-AS1, GABPB1-IT1, OXSM, B3GNT7, GSDME, KTN1, DESI2, LSM5, COX4I2, MGAT4A, DNAJB6, MIR182, CXCR3, AK5,
TEAD2, SEPTIN3, CATSPER2, SRSF3, MORN4, YJU2, MIR1915HG, NRDC, PACC1, BSDC1, SRM, RAN, RAP1B, MIR663B, HINT1, GCC2, EOLA2, NSRP1, MIR7-3HG, HPCAL4, COQ9, PDXDC2P-NPIPB14P, NSMF, LOC728739, MAPK8IP3,
TNFRSF10A-DT, NCF2, MAP4K5, ABR, TAGLN, INIP, SLC7A5P2, NCOR2, FAM111A, DCUN1D2, TBC1D17, FBXO2, LMNB2, BCAT2, MSTO1, THOC3, EXOSC1, DFFA, GRPR, ARL6IP5, SLC25A44, KIFAP3, RBBP8, CLIP4, FBXW11,
BCL2L1, KCNQ4, FAM120A, SEC23A, IFI30, CNOT7, KBTBD2, ACTB, SNX13, RSPH6A, FAM86HP, BTBD6, CHD8, LY9, PIK3R2, HNRNPH3, GCC1, LEMD3, DLL3, FXYD2, ANK2, STKLD1, PSMD9, LDAF1, RGL1,
CASC3, ADI1, PLD1, DCP2, STAG2, DDIT4, NABP2, NIPBL, CDC25A, PEF1, GMCL1, SLC2A4RG, CA5B, MIR9-2, LOC283922, GPHRB, CHD3, DCTN6, MTRNR2L2, IRF5, HLA-L, SLC9A7, ADAMTSL4, SYDE2, HMGN1,
TMEM240, RNF224, NRP2, KLHL2, TMED5, KRI1, PCCB, FSIP2, CFL2, ITSN2, CPT1A, PAPOLG, H2AC14, ROPN1L, ST6GAL1, GBX1, MAML2, AUTS2, NPHP3-ACAD11, MCL1, ABHD10, IL15, LDAH, ATXN1, KLHL30,
VPS50, SPACA5, TAF6, HLA-DQA1, GNPTG, KPNB1, QRICH1, ATP6V1E1, GTF2F1, DDX54, SMIM13, LOC100133267, SAMD13, EFR3B, CNOT2, CHCHD10, LENG8, SLC22A4, PIK3CG, TMEM160, ERICH6, CTH, C8G, DAZAP1, BCAR3,
RAD51B, STK11IP, TMTC3, IL11, GDPD3, SLC35A2, LYSMD4, ISOC1, MALAT1, MTCH2, DCAF17, KLHL23, SDHB, FBXO9, PAX2, PRDX5, CYBC1, TMEM191C, CCNYL1, DSEL, TM7SF2, APBB1, H3C10, TDP1, FKBP1B,
FAM86B1, C3orf38, C21orf58, RABL2B, GEM, FOXD4L4, JOSD1, SLC35B4, AFG2A, TMT1A, APOOL, IKBIP, INPP5D, EDRF1, RICTOR, DBNDD2, LINC00324, CUTC, GMEB2, GOLGA8B, PNPLA7, ANAPC5, PLEKHA1, DNAJC13, BACC1,
KLF2, HSDL1, GIT2, DBNL, TDRD3, ATP8B3, DNAJA4, GTF2IRD2P1, H2BC4, QNG1, RASGRP4, FKBP2, NBEAP1, RND2, PRKX, CENPC, LGALS9B, SPRYD4, COG8, INSIG2, ECE1, ARNT, THOC6, SNX17, NAIP,
LYPLA1, RASD2, DLD, SLCO5A1, IRF1, ATP1B3, LRP10, PDCD2L, C20orf144, DPM1, MAP3K5, SNHG14, SNORA9, MCMDC2, FBXO45, MCCC2, PRAMEF15, LOC652276, CBX7, NRAS, DNAH17, SCLT1, MIR658, PGRMC2, DLG2,
ACAD11, GOLGA7, RWDD3, CALY, MRPL17, HAPSTR1, CTAGE6, CCDC18, MIR298, CT45A1, B3GAT3, PMAIP1, ANKRD11, PLLP, PUF60, ANTKMT, MIR497, MSH3, TESC, SPCS2, ENOPH1, TGFBRAP1, RNASEK-C17orf49, SASH3, SRGAP3,
PARP14, C11orf24, TLL2, POU2AF1, CFAP20DC, KLHL24, SOAT1, HID1, SCRIB, LRPAP1, NR1H3, LGALS9C, MRPL52, BPHL, MTRR, LSS, TEP1, TIMELESS, LRRC47, HS1BP3, MED29, HMGN2, SRRT, MIR548C, SLC9A3-OT1,
MBD1, CTSZ, DCUN1D3, ZNF22-AS1, ENY2, SLC33A2, ABHD2, KCNK3, CHEK2, MZF1, AHSA2P, SPATA32, ROCK1, SFMBT2, RPS6KA5, SIRT5, PDIA6, PRKN, BRPF1, ISCA2, CD55, RPL19, NEK1, POLR1A, LRRC41,
IL17D, H2AC11, ATP2A3, METTL2A, IRAK1, SPATS2L, CDC25B, TIMM50, RCAN1, COPA, STK35, PIM2, PTK6, PCMT1, TMEM131L, HBEGF, LOC654342, CLK4, FBXW8, NEIL2, PLAG1, AHI1, MARCHF7, SRSF4, SNORA13,
PTPN12, SNORD68, CCDC82, SLC10A7, HS2ST1, LRRC8C, MBD3L5, MTBP, ELOVL1, BIRC3, PRPF3, DIS3L2, SNX9, SNHG5, CAPN7, DNAI1, PLEKHO2, PAFAH1B3, FHIP2B, LLPH, SNRPB2, EXOSC10, TENT4B, MRM3, RBBP9,
ITPRIPL1, FAM114A1, IL9R, TMPPE, RBM28, NAA30, SIRT7, NOTCH1, MIR4453HG, SEC24D, GOLGA8EP, SPOP, MIR4265, PSG3, ECHDC1, SLC25A19, NBPF3, RAB11FIP3, LSM14B, ARB2BP, MELK, FOXD4L3, SNORA67, ASB6, SNX18,
PIK3CD, PCNT, LRRC14B, MRPL14, CAMSAP1, PPIH, RAD21, IKBKE, NOMO1, ANGEL1, AKTIP, PUM3, MECR, KIAA1614, GHITM, C1QL4, HEXD, IARS2, JAG1, GSDMD, PSMC1, SLC12A7, FCRL4, ARHGAP30, ISM1,
RPP25, EDF1, CCDC163, POP5, SERHL, LOC100130872, ANAPC1, CCDC144A, TM7SF3, DPF2, LOC728554, RSRC2, MAX, HCLS1, IL6R, CAVIN3, PDF, CRCP, MIR4479, SLC25A32, ATG101, TIMM23, LOC100506368, PPARA, IL27,
SHROOM1, STT3B, SNORA6, TMEM41A, PEX5, BRCA2, AACS, SOD1, ADCY3, ICAM4, NUF2, SNORA50C, GLG1, ADAM9, RIMKLA, CCSER2, PIK3R5, MRPL4, TADA2A, PPIG, EIF4G1, CARD8-AS1, FXR2, MYORG, RAB11B,
BBS9, JADE2, MIR4426, STK25, CFAP263, ERMARD, KXD1, TCF7, DDIT3, H3C1, WASHC5, HINT2, FKBP10, CHST11, HERC1, THAP11, RUNDC1, TMEM158, POU2F3, ASL, SGSM3, POLR3E, ASNSD1, NEDD4L, SCMH1,
GEMIN6, OR2A20P, RAD18, NOL8, DUSP10, RSPRY1, CRK, ASPM, HMGB2, ERLIN1, C4orf36, SMDT1, TAB2, SAXO2, SPNS2, NAPA, SCARF1, ORAI1, MTG2, IPO11, MIR564, DENND2B, NACA, LOC100128398, MIR1908,
BLOC1S5-TXNDC5, CELSR2, CMTM6, GARS1, FDX1, ACY1, FAM151B, CHST10, DUS1L, LARP4, PRMT5, DNAJC21, GNB2, MAD2L1BP, GNG11, OCIAD2, SLC39A9, SMAD6, EIF2S1, PQBP1, CIRBP-AS1, MIER2, NIPSNAP3B, CR2, SUV39H1,
NDUFS7, DARS1, RPL13AP5, DHFR2, OAT, RPL21, RAD21L1, STXBP3, ATXN10, POLE2, IDE, CCNA2, NKIRAS1, GPX1, CCSAP, ANKRD20A11P, CBX3, GINS1, BAK1, APBB3, KDM4C, PRNP, MARCHF5, SNORD75, POM121L2,
SNORA24, PPP4R3B, RLN1, LYSMD1, LETM2, MIR141, DCAF12, PTPDC1, GSTM1, ACTR8, HDAC11, SNHG15, NOP56, OSTM1, C9orf72, CRLF3, COL16A1, TFDP1, NEFH, LOC392232, ADHFE1, SEC61G, LTAP1, GM2A, KLHL32,
PJA1, GRWD1, PLOD1, PPOX, CMC2, CRIP1, CCDC61, ACAA1, SIGIRR, RPL18A, NAT14, KIR2DL1, AGER, RELCH, PALB2, TIMM10B, SMCO4, DDX10, LBR, SLC25A5, HEATR5B, C16orf54, ATF7, MEF2A, MIMS1,
CARD10, TIGD3, HOXB7, PRMT1, GMDS, POMT2, PLA2G15, BICDL1, HOMER1, DLAT, PHLDA1, ABCB10, PPP1R27, LOC606724, HARS2, SLC25A25, SLC7A1, ENOSF1, CTCF, STYXL1, GOLGA5, CCL3L1, RPA2, ENDOV, ANXA6,
CCNB1, DESI1, JPX, RPLP2, SERTAD1, MID2, RPGRIP1L, GSN, BRK1, DCAF13, FAM135A, PLBD2, SNORD4B, DEDD2, C2orf15, RBM23, RNF7, RNF40, MEAF6, SLC3A2, AGAP11, CINP, CLPSL2, DDX55, LBX2,
BRWD1-AS1, NDUFV3, ATP7B, PPP1R3D, FAM219A, DDX3X, KIAA1191, FAM151A, HSP90AB1, EEF2KMT, KLF14, CBX5, CHMP5, EIF2S2, BIRC5, LYAR, MIR4278, EFCAB13, RELT, MTRNR2L1, BSPRY, DYNLT2B, MRPL43, SLC25A13, C1QL2,
SH2D4B, EIF4EBP2, MAML3, DARS2, ACER3, CCDC87, SMC6, CAPRIN1, RAB8B, SH3YL1, MTIF2, SHLD1, ZNRD2, EDC4, PPP3CA-DT, AFDN-DT, CBLB, SLC48A1, LOC643542, RP9, RPS2P32, RELB, DTWD1, OPRL1, MYH9,
TMEM53, PTPRK, TEX14, MIR375, SEC24B-AS1, FSIP1, PIGS, DNAH3, MIR1247, PREB, GDI1, FBXW7, NAGPA, STK39, MMS19, MTHFD2, ALDH16A1, PTP4A1, MARCKSL1, PRPF40A, SNRPB, BACH2, DRC4, MTCP1, OAS1,
PPP1R15B, TCAF1, HPDL, MKKS, FZR1, CCR9, DNAAF11, RBMX, FBXO30, SUN1, KLHL9, PLA2G12A, PANK3, NDUFAF7, IFT25, AP3M2, SPATA2L, CT45A5, PRKCH, PHAF1, GOLPH3, TCTN3, MAPDA, CAMLG, SLC41A1,
TLCD4-RWDD3, PET117, COLCA1, EIF2AK1, E2F8, MPND, KIAA1958, RFC2, RPRD1A, ATOSB, SELPLG, GRINA, STK3, LAMP3, ST8SIA4, SECISBP2L, IARS1, SETDB2, NRIP1, SKA3, CDH24, MCM3AP-AS1, CNST, COL27A1, HAX1,
MIR4787, BARD1, RBM45, POLE, CUEDC2, EEFSEC, PSME3IP1, ORC6, SPRTN, OPLAH, HIRA, MRPS18C, SIK3, TGM6, GFI1, MCF2L2, MYNN, ANAPC15, SLC39A1, CERKL, PPP1R3G, RPS3A, DYNLRB2, FAM193B, DNAAF1,
PSTK, PAQR3, CDC37L1, NHEJ1, LOC554206, GRPEL1, MPHOSPH6, NBPF7P, PJA2, BMS1P1, MIB1, GPR132, CDC26, SEL1L3, SDHD, GDE1, MTRNR2L8, DNAAF2, H2BC15, TMCC1, MVD, AKAP11, DDX59, TES, DENND5A,
MTX3, CHCHD7, FTCDNL1, RGS9BP, CEMP1, GPN1, DPH3, SCAMP1, NCR2, CDPF1, MAP3K12, GOLT1B, GMPPA, CRBN, COX7A2, GARIN5A, BDH2, OLMALINC, NUDT14, CCAR1, HIP1R, PIERCE1, TMEM170A, GABARAPL1, C19orf53,
CAMSAP2, DNM1L, LOC284648, MKI67, COX20, ATXN7L2, CSNK1E, C22orf23, PPP4C, LRIG1, SFSWAP, NR3C1, ASMT, DDN, GTF2IP1, POU2AF3, THOC5, ARPC5L, AGAP3, MIR1227, SUMF2, SNAR-G2, KIF20A, DTD2, MED23
